branchiostegal ray
Danio rerio, ZFIN single-gene phenotypes, by affected structure or process

Dermal bone that is a bilaterally paired and flattened element that supports the branchiostegal membrane. Three dermal branchiostegal rays form in the branchiostegal membrane ventral to the ceratohyal cartilage. The most posterior ray, branchiostegal 3, ossifies first (3.4 mm NL), and the most anterior ray, branchiostegal 1, ossifies last (5.5 mm NL). The most posterior two branchiostegals (2 and 3) insert externally on the ceratohyal; their anterodorsal tips are thickened triangles, and the rays are expanded. The bifurcated tip of the acinaciform anteriormost ray lies at the ventral margin of the ceratohyal.

Identifier: ZFA:0000476
Synonyms: branchiostegal rays
Parent terms: is a dermal bone; part of dermatocranium; part of ventral hyoid arch
Child terms with annotated genes: branchiostegal ray 1 (6); branchiostegal ray 3 (5); branchiostegal ray 2 (1)
Aspect: zebrafish anatomy

Genes whose perturbation gives this phenotype (25):
- brpf1 (bromodomain and PHD finger containing, 1): (aplastic) brpf1<t20002/t20002> ZDB-PUB-080515-4
- edn1 (endothelin 1): (decreased size) edn1<tf216b/tf216b> ZDB-PUB-030304-18; (decreased size) edn1<tf216b/tf216b> ZDB-PUB-100504-15; (position) WT + MO1-edn1 ZDB-PUB-030304-18; 2 more
- fgfr3 (fibroblast growth factor receptor 3): (ossification delayed) fgfr3<zf3388/zf3388> (AB) ZDB-PUB-200710-20; (poorly ossified) fgfr3<zf3388/zf3388> (AB) ZDB-PUB-200710-20; (intramembranous ossification delayed) fgfr3<zf3389/zf3389> (AB) ZDB-PUB-200710-20; 4 more
- fosab (Fos proto-oncogene, AP-1 transcription factor subunit b): (ossification process quality) WT + CRISPR1-fosab + CRISPR2-fosab ZDB-PUB-230904-62; (ossification process quality) WT + MO2-fosab ZDB-PUB-230904-62
- furina (furin, paired basic amino acid cleaving enzyme a): (position) furina<tg419/tg419> ZDB-PUB-030304-18; (malformed) furina<tg419/tg419> ZDB-PUB-030304-18; (falciform) furina<tg419/tg419> ZDB-PUB-030304-18; 1 more
- gnptab (N-acetylglucosamine-1-phosphate transferase subunits alpha and beta): (disorganized) y1Tg + MO1-gnptab ZDB-PUB-091023-51; (chondrocyte spheroid) y1Tg + MO1-gnptab ZDB-PUB-091023-51; (decreased amount) WT + MO1-gnptab ZDB-PUB-150926-4; 2 more
- hes4 (hes family bHLH transcription factor 4): (composition) her9<co66/co66> ZDB-PUB-221230-3; (bone mineralization decreased process quality) her9<co66/co66> ZDB-PUB-221230-3
- kat2a (lysine acetyltransferase 2A): (decreased amount) kat2a<co1007/co1007> (AB) ZDB-PUB-181115-3
- kat2b (lysine acetyltransferase 2B): (decreased amount) kat2b<co1008/co1008> (AB) ZDB-PUB-181115-3
- mef2ca (myocyte enhancer factor 2ca): (fan-shaped) mef2ca<b631/b631> ZDB-PUB-030304-18; (malformed) mef2ca<b631/b631> ZDB-PUB-030304-18; (increased size) mef2ca<b1086/b1086>; b1212Tg; pd52Tg ZDB-PUB-161030-16; 5 more
- ostn (osteocrin): (length) ostn<ncv105/ncv105> ZDB-PUB-161221-8
- panx3 (pannexin 3): (intramembranous ossification decreased process quality) WT + MO1-panx3 + MO4-tp53 ZDB-PUB-150718-4
- plcb3 (phospholipase C, beta 3 (phosphatidylinositol-specific)): (decreased size) plcb3<tg203e/tg203e> ZDB-PUB-030304-18; (aplastic) plcb3<tg203e/tg203e> ZDB-PUB-030304-18
- pth1a (parathyroid hormone 1a): (decreased distribution) WT + MO2-pth1a ZDB-PUB-150415-2; (decreased amount) WT + MO2-pth1a ZDB-PUB-150415-2
- rmrp: (intramembranous ossification delayed) rmrp<zf3563/zf3563> ZDB-PUB-190627-12
- shox (shox homeobox): (bone mineralization decreased process quality) WT + MO1-shox ZDB-PUB-141209-13
- sox9b (SRY-box transcription factor 9b): (aplastic) WT + MO2-sox9b + MO3-sox9b ZDB-PUB-050209-1
- tgfb3 (transforming growth factor, beta 3): (ossified) SING + MO1-tgfb3 + MO2-tgfb3 ZDB-PUB-100427-5; (osteoblast poorly differentiated) SING + MO1-tgfb3 + MO2-tgfb3 ZDB-PUB-100427-5
- unm_t30463: (malformed) unm_t30463<t30463> (TU) ZDB-PUB-060606-1
- unm_t30464: (malformed) unm_t30464<t30464> (TU) ZDB-PUB-060606-1
- unm_t30609: (decreased size) unm_t30609<t30609> (TU) ZDB-PUB-060606-1
- unm_t30620: (decreased amount) unm_t30620<t30620> (TU) ZDB-PUB-060606-1
- unm_t30634: (fused with branchiostegal ray) unm_t30634<t30634> (TU) ZDB-PUB-060606-1
- unm_t30635: (fused with branchiostegal ray) unm_t30635<t30635> (TU) ZDB-PUB-060606-1
- wls (Wnt ligand secretion mediator): (absent) wls<c186/c186>; ir937Tg ZDB-PUB-161203-3

Further genes annotated to more specific terms (6):
- acvr2ba (activin A receptor type 2Ba)
- fgf8a (fibroblast growth factor 8a)
- rfc5 (replication factor C (activator 1) 5)
- acvr2aa (activin A receptor type 2Aa)
- shoc2 (SHOC2 leucine rich repeat scaffold protein)
- rfc2 (replication factor C (activator 1) 2)
